hypertrophic cardiomyopathy 3
Homo sapiens, GenCC gene-disease validity submissions

Identifier: MONDO:0007267

Genes (2):
- TNNT2 (troponin T2, cardiac type): definitive (autosomal dominant, G2P) PMID:11106718 PMID:15542288
- TPM1 (tropomyosin 1): strong (autosomal dominant, Labcorp Genetics (formerly Invitae)) PMID:8205619 PMID:8327508; definitive (autosomal dominant, G2P) PMID:7898523 PMID:8205619
